antigen processing and presentation, endogenous lipid antigen via MHC class Ib
Rattus norvegicus, Gene Ontology annotations

The process in which an antigen-presenting cell expresses lipid antigen of endogenous origin in association with an MHC class Ib protein complex on its cell surface. Class Ib here refers to non-classical class I molecules, such as those of the CD1 family.

Identifier: GO:0048006
Synonyms: antigen presentation, endogenous lipid antigen; endogenous lipid antigen processing and presentation via MHC class Ib
Parent terms: is a antigen processing and presentation of endogenous antigen; is a antigen processing and presentation of lipid antigen via MHC class Ib
Aspect: biological process
Evidence codes: IBA biological aspect of ancestor; ISO sequence orthology

Genes annotated directly (1):
- Cd1d1 (CD1d1 molecule): involved in, IBA; ISO
